bcd (bicoid)
Drosophila melanogaster, UniBind robust binding sites

Method: ChIP-seq peaks with a well-placed motif match, within 500 bases of a transcription start site

Genes with a site, most supported first (793):
aru, Nin, milt, Ndae1, CG43725, lncRNA:CR45725, dunk, Juan{}768, CG12863, CG11018, mir-3, mir-309, mir-286, lncRNA:CR44504, FBtr0304195_df_nrg, FBtr0304224_df_nrg, FBtr0472704_df_nrg, FBtr0472736_df_nrg, FBtr0472751_df_nrg, SNCF, CG14111, hb, Rfx, CG2218, bnk,
oc, tsg, fd19B, dbr, kis, CG17078, ex, crq, shv, Tango14, CG4896, halo, erm, snoRNA:Or-CD14, Tbcd, CG11723, CG15382, Atxn7, asRNA:CR44982, Eogt, Elba2, Bacc, Pgk, CG8814, CG9643,
toc, CG9663, CG3246, msl-2, ND-PDSW, Thor, Ugt36A1, for, ft, Atet, dpy, Elba1, Elba3, CG31650, CG33995, CG44000, CG44001, His3.3A, CG14036, CG14014, snRNA:U4:25F, CG11034, Gpdh1, Kdm5, slam,
retm, frj, eya, Trmt6, Ent2, sens-2, uif, Pvf3, CG5171, CG34132, SmE, Cka, CG42763, CG43394, Piezo, strat, mtsh, fy, emb, lncRNA:CR44991, Acer, PrBP, Trs23, brwl, CG31875,
Pten, CG6094, Myo31DF, asRNA:CR44224, CG6700, lncRNA:CR46454, SC35, CG5776, spict, Pih1D1, MRP, F{}349, snRNA:U2:34ABa, CG15482, CG16813, CG16815, Mabi, snRNA:U5:34A, snRNA:U2:34ABc, p38b, mRpS23, NimC4, Rab14, l(2)34Fd, Su(H),
ck, CG33679, wor, wek, PRL-1, EndoGI, CG4440, CG5888, CG5953, BuGZ, LSm7, beat-IIIc, lncRNA:CR44411, CG31741, CG15160, Pde11, IFT46, ham, ScpX, CG17597, lncRNA:CR45258, cyst, Dpm1, CG10137, snRNA:U2:38ABa,
snRNA:U5:38ABb, CG9331, G5{}492, Lamp1, 1360{}504, CG2201, INE-1{}2257, INE-1{}5547, tio, lncRNA:CR33987, Clamp, Cndp2, Vha16-1, CG17266, Rpp25, asRNA:CR44165, Eb1, vimar, CG17002, CG30156, pk, Dscam1, Aldh-III, CG2915, dpn,
flz, Su(var)2-10, Pkn, wun2, lncRNA:CR45321, Camta, lncRNA:CR43651, Not1, Smyd4-1, Urod, RpL31, CG1902, CG30338, dila, Orc6, Pka-R2, PIG-N, mRpL42, CAP, Prx6c, Caf1-105, CG11777, snoRNA:lola-a, psq, CG30020,
CG43188, CG34224, sprt, tou, lncRNA:CR43907, CG30036, rho-7, CG8298, Dera, Dyb, Iswi, Mvk, CG33672, lncRNA:CR45266, seq, CG17724, Kdm4B, Pex13, fsd, lncRNA:CR44206, cnn, drk, mars, Nadk1a, Prosap,
L, Cpsf160, Asx, Rpn6, ave, CG10151, Arf6, CG8155, Dg, mRpL34, clu, Hmgs, Vha44, Sema2a, IntS8, CG8950, Mov10, snoRNA:U3:54Aa, snoRNA:U3:54Ab, G5A{}6193, l(2)k01209, Bap55, Lhr, veil, nw,
pAbp, lolal, Naus, CG14502, sbb, CG14505, SdhA, asRNA:CR45925, lncRNA:CR46446, lncRNA:CR46490, PCNA, CG11200, CG8929, CG13427, exu, galla-1, sktl, mago, Tmtc3, CG9752, Arms, Sdc, Ip6k, HmgZ, Fili,
mei-S332, Vrp1, Rtf1, lncRNA:CR44759, BS{}871, dnr1, jbug, blw, CycB, MED23, Gmer, CG9863, CG34210, CG30411, RabX1, mi, AIMP3, lncRNA:CR45153, retn, egl, ytr, gbb, Sox14, asRNA:bsAS, CG34214,
CG3894, CG12848, Orc4, CG12849, CG16896, CG3776, RpL19, emp, CG3829, lov, INE-1{}3362, DIP2, wac, fwd, CG13895, Sf3b3, snoRNA:Psi18S-1086, stet, hfp, Psa, pns, CG13917, CG13919, Bro, CG17249,
Dbx, mu2, Cnb, Svil, msn, dos, CG2162, promL, BtbVII, ZnT63C, ImpE2, Scsalpha1, CG11593, Rcd5, ens, mas, Ctl1, CG1316, srw, CG13716, CG13711, asRNA:CR45160, Usp47, snoRNA:Psi28S-1837c, snoRNA:Psi28S-1837b,
snoRNA:Psi28S-1837a, CG33523, BS{}933, D19B, CG43293, D19A, lncRNA:CR44522, SP1173, Sbds, vvl, Sh3beta, Rac2, ltl, asRNA:CR45869, Arl5, Cpsf6, CG7182, GAPcenA, CG43163, Pdxk, Hsp22, CG4022, Cpsf5, phol, CG3552,
asRNA:CR45873, SH3PX1, vsg, simj, Sugb, CG14130, CG5946, CG11597, rols, Sms, INPP5E, eIF2beta, Sf3a2, CG42588, CG43184, DCTN1-p150, CG8833, Ptip, CG6650, endos, Pex1, btl, D, NHP2, Ocho,
ind, lncRNA:CR43973, Z600, elgi, mib1, lncRNA:CR43950, Taf4, Agpat4, mbf1, UQCR-C2, Su(P), CG4101, asRNA:CR45865, Dab, Nrt, CG13024, Rbp6, Cad74A, CG13731, U4-U6-60K, CG7564, CG7271, term, Doc{}1041, CG6885,
ftz-f1, lncRNA:CR45939, lncRNA:CR45940, Ugt316A1, Sfxn2, Mkp3, fal, INE-1{}4715, ash1, Taf6, Kap-alpha1, CG14104, Rpn1, mRpL15, CtIP, asRNA:CR46484, lncRNA:CR43705, CSN3, CG11456, siz, CG10581, Ac78C, CG43702, Neu2, M6,
Glg1, SAK, Cdk12, CG7611, EMC10, mir-193, FBtr0304509_df_nrg, FBtr0472765_df_nrg, lncRNA:CR43940, TfAP-2, ORMDL, ArfGAP3, CG32452, 1360{}5881, lncRNA:CR46250, HB{}1183, eIF3a, CG1074, INE-1{}3806, CG14657, lncRNA:CR46352, dpr16, Mms19, Kat60, CG33293,
Cerk, snoRNA:Me28S-U2134a, snoRNA:Me28S-U2134b, CG2100, CG1236, Madm, Sym, Rm62, Gasp, CG10286, CG42724, lab, zen, Ama, lncRNA:CR45593, lncRNA:CR45915, Scr, ftz, lncRNA:CR44931, lncRNA:CR45559, Alh, alphaTub84D, INE-1{}1794, scaRNA:MeU2-C41, CD98hc,
CG10435, puc, ato, Sgt1, stck, pyd, Art4, CG3909, Mical, CG12420, CG4570, lncRNA:CR46011, KLHL18, GCC185, CG44038, lncRNA:CR46014, CG10035, CG11608, lncRNA:CR46351, ry, Dpm3, ninaB, f-cup, tRNA:Phe-GAA-1-7, Orc2,
Kots, sisRNA:CR46363, HtrA2, mRpL11, eff, btsz, Dph2, mRpS10, CG34316, Set, FBgn0263740, FBgn0263755, Cp190, CG4338, AdamTS-A, alpha-Man-IIb, srp, lncRNA:CR44133, CSN5, CG42232, Fas1, nonA-l, Abd-B, kuk, lute,
Lgr1, bard, cdm, 14-3-3epsilon, Wdr37, FBgn0264816, CstF64, CG31224, CG42613, dnk, Smu1, nanos, CG11779, Pi3K92E, Lrrk, CG15696, SNF4Agamma, CG3337, Nelf-A, Rab1, slou, glec, Mitofilin, mRpL35, CAH8,
CG7059, RNF220, Ctns, pnt, CG31145, GILT2, Gba1b, Hrd3, PTPMT1, Pisd, Atg6, Syx1A, p38c, Apc2, mRpS24, twin, cav, Orct2, CG34290, Uck, snRNA:U6:96Aa, tRNA:Asp-GTC-1-11, tld, asp, CG3744,
Fur1, Vps33B, mir-1000, FBtr0304486_df_nrg, FBtr0472816_df_nrg, jigr1, RASSF8, Tsp96F, SppL, E(spl)mdelta-HLH, E(spl)malpha-BFM, ro, T48, gb, CG6051, Ser, PolA2, CG31064, CG18766, asRNA:CR46452, Nep7, lncRNA:CR43126, Prp39, snoRNA:291, Apc,
spg, CG33203, Doa, wat, alpha-Man-Ib, Pdhb, mir-279, FBtr0304463_df_nrg, FBtr0472724_df_nrg, eEF1gamma, ATPsyngamma, yata, lncRNA:CR46110, sro, Axn, Sry-alpha, CG15534, CG2246, CG31021, cindr, lncRNA:CR46220, CG1542, Zwilch, CycG, eEF1alpha2,
pan, gw, INE-1{}1948, INE-1{}1959, INE-1{}3325, SkpA, Hmt4-20, RpL22, lncRNA:CR44966, CG3638, Rab27, mei-38, rush, sta, inc, CG14795, prage, arm, CG11596, bcn92, wapl, CG2865, CG14050, egh, sgg,
CG2694, CG2685, lncRNA:CR44886, Myc, lncRNA:CR44999, lncRNA:roX1, cib, ctp, HMS-Beagle{}2418, CG44774, spoon, OtopLa, Rab18, jockey{}3023, Tre1, cv, Snx27, lin-52, MAPk-Ak2, CG42699, rux, MCTS1, Efr, Ubi-p5E, lncRNA:CR45530,
Top3beta, wuho, CG3918, CG42340, pigs, CG14442, RpL17, tRNA:Phe-GAA-1-2, snoRNA:Psi28S-1232, pod1, C3G, Atx-1, ogre, Inx2, CG14427, nullo, CG1958, ct, hdm, Ykt6, RpS14a, Dhdds, Miga, CG12112, Trf4-1,
Caf1-180, Moe, Zpr1, CG44532, mei-P26, Dsor1, c12.2, c12.1, lncRNA:CR42657, CG34408, ras, stx, lncRNA:CR44766, Tango5, sesB, CDK2AP1, l(1)10Bb, Gapvd1, Kap3, CG34348, nod, bif, Vlet, Hsc70-3, rudhira,
p24-1, Pits, Sec16, Tpst, CG46311, Clic, CG11655, CG8128, Pis, Hap40, CCT6, CG8944, jockey2{}141, CG8260, Mfe2, sl, FBgn0267912, r, mRpL22, CG13000, RpS5a, RhoGAPp190, Socs16D, Rip11, phtm,
S6KL, htk, Pfrx, car, Grip84, Naa20A, MKP-4, Rcd-1, CG12702, CG1504, HERC2, RhoGAP19D, bves, tty, dod, Usp2, wap, fog
